microRNA set: NONMMUG043999
Species: Mus musculus
Database: miEAA, NPInter mature

microRNAs (13):
- mmu-miR-20a-5p
- mmu-miR-106a-5p
- mmu-miR-93-5p
- mmu-miR-362-5p
- mmu-miR-302c-3p
- mmu-miR-329-3p
- mmu-miR-106b-5p
- mmu-miR-6383
- mmu-miR-182-5p
- mmu-miR-96-5p
- mmu-miR-31-5p
- mmu-miR-17-5p
- mmu-miR-20b-5p
